GO term: signaling receptor activator activity
Species: Rattus norvegicus
Database: Gene Ontology annotations
Description: The function of interacting (directly or indirectly) with receptors such that the proportion of receptors in the active form is increased.
Identifier: GO:0030546
Synonyms: signalling receptor activator activity
Parent terms: is a signaling receptor regulator activity; is a molecular function activator activity
Child terms with annotated genes: transmembrane receptor protein tyrosine kinase activator activity (12); acetylcholine receptor activator activity (3); receptor ligand activity (557)
Aspect: molecular function
Further genes annotated only to more specific terms: 560
Evidence codes: IBA biological aspect of ancestor; IDA direct assay; IEA electronic annotation; ISO sequence orthology

Genes annotated directly (8):
- App (amyloid beta precursor protein): enables, IBA; ISO
- Eng (endoglin): enables, ISO
- Jak2 (Janus kinase 2): enables, IEA; ISO
- Lyn (LYN proto-oncogene, Src family tyrosine kinase): enables, IEA; ISO
- Park7 (Parkinsonism associated deglycase): enables, ISO
- Prkce (protein kinase C, epsilon): enables, ISO
- Ptk2b (protein tyrosine kinase 2 beta): enables, IDA (occurs in hippocampal formation; has input Grin2a) PMID:15814199
- Src (SRC proto-oncogene, non-receptor tyrosine kinase): enables, IDA (occurs in hippocampal formation; has input Grin2a) PMID:15814199
